Phenotype: muscle fiber
Species: Drosophila melanogaster
Database: FlyBase phenotype annotations (phenotypic class, or the anatomical structure affected)

Genes whose perturbation gives this phenotype (1):
- sls (sallimus): sls<B173> PMID:10934048; sls<C872> PMID:10934048; sls<B68> PMID:10934048
